Organism: Mus musculus
Source: Enrichr library ENCODE Histone Modifications 2015
Set type: genes marked by a histone modification in a cell type, from ChIP-seq
Resource: http://genome.ucsc.edu/ENCODE/downloads.html

Genes (1674):
1110032F04Rik, 1700012B09Rik, 1700084F23Rik, 1700092C10Rik, 2210409E12Rik, 2610016A17Rik, 2610035F20Rik, 2610316D01Rik, 2610318N02Rik, 2700069I18Rik, 2810032G03Rik, 2810405F15Rik, 2810459M11Rik, 2900092D14Rik, 3110039M20Rik, 3110082J24Rik, 4833428L15Rik, 4930426D05Rik, 4930447C04Rik, 4930488L21Rik, 4931419H13Rik, 4931429L15Rik, 5730488B01Rik, 5930403L14Rik, 6530402F18Rik,
9030612E09Rik, 9130019P16Rik, 9130024F11Rik, 9330158H04Rik, 9330179D12Rik, 9430021M05Rik, 9430041J12Rik, 9530059O14Rik, A230070E04Rik, A230077H06Rik, A730056A06Rik, A930003O13Rik, A930016O22Rik, Loricrin, Aatk, Abcg4, Ache, Acp7, Acsl6, Acsm3, Actl6b, Actn2, Adam11, Adam23, Adamts18,
Adamts19, Adamts20, Adamts5, Adamts8, Adcy5, Adcy7, Adcy8, Adcyap1, Add2, Adgrb1, Adgrb2, Adgrb3, Adgrf4, Adgrg6, Adgrl3, Adra1a, Adra1d, Adra2a, Adrb1, Aebp1, AF529169, Agap2, AI314831, AI593442, AI606473,
AI836003, AI848285, AI854517, Ajm1, Akap12, Akr1cl, Aldh1a2, Aldh1a3, Alkal2, Alox12b, Alox12e, Alox15, Alpl, Alx1, Alx3, Alx4, Amer2, Amotl1, Ank, Ank1, Ankrd34a, Ankrd34b, Ankrd55, Ankrd6, Ankrd60,
Ankrd63, Anxa3, Aoah, Ap1b1, Apba2, Apbb1ip, Apcdd1, Aplp1, Arap3, Areg, Arg2, Arhgap20, Arhgap24, Arhgef25, Arid3c, Arx, Asb4, Asb8, Ascl1, Ascl2, Asic1, Bnc1, Asic4, Asphd2, Astn2,
Atoh1, Atoh7, Atp1b2, Atp6v1c2, AU022754, Auts2, Avp, AW551984, Axin2, B230312C02Rik, B230323A14Rik, B3gnt3, B3gnt4, B3gnt5, B430212C06Rik, B4galnt1, B4galnt2, B4galnt4, Bambi, Bank1, Barhl1, Barhl2, Barx1, Barx2, Basp1,
Batf, BB283400, BC061194, BC068157, BC089491, Bcan, Bcas1os2, Bcl11a, Bcl11b, Bdnf, Bean1, Bend4, Bend6, Bhlhe22, Bmi1, Bmp3, Bmp6, Bmp8a, Bmp8b, Bmper, Bnc2, Brinp3, Brsk2, Bsx, C130021I20Rik,
C130026L21Rik, C1ql1, C1ql2, C1ql4, C1qtnf4, C1qtnf7, C2cd4a, C2cd4b, C2cd4c, C330024C12Rik, C730002L08Rik, C77370, Ca10, Ca11, Ca14, Ca7, Cabp7, Cacna1a, Hpca, Cacna1b, Cacna1e, Cacna1g, Cacna1h, Cacna1i, Cacna2d1, Cacna2d3,
Cacnb4, Cacng3, Cacng4, Cacng6, Cadm1, Cadm2, Camk1d, Camk2b, Camkv, Cap2, Cartpt, Caskin1, Casr, Casz1, Cbln1, Cbln1os, Cbx4, Cbx8, Ccdc102a, Ccdc177, Ccdc3, Ccdc85a, Ccdc92b, Cckbr, Ccna1,
Ccnd2, Cd109, Cd200, Cd200r4, Cd248, Cd72, Cdc50b, Cdh11, Cdh18, Cdh2, Cdh22, Cdh3, Cdh6, Cdk14, Cdk5r2, Cdkn2a, Cdkn2b, Cdx1, Cdx2, Celf4, Celf6, Celsr3, Cep76, Cerkl, Cfap206,
Cfap43, Cfap65, Cfc1, Cgas, Chchd7, Chd5, Chl1, Chn1, Chrdl1, Chrdl2, Chrm2, Chrm4, Chrna3, Chrna5, Chrnb4, Chst1, Chst10, Chst2, Chst5, Chsy3, Cidea, Cilp2, Cimap1b, Cldn5, Cldn7,
Clec2l, Clgn, Clic6, Clmp, Clstn1, Cnih3, Cnn1, Coch, Col11a1, Col12a1, Col13a1, Col14a1, Col25a1, Col26a1, Col2a1, Col5a2, Col8a2, Col9a1, Col9a2, Comp, Coro1a, Coro2a, Cpe, Cpeb1, Cped1,
Cpne5, Cpne7, Cpne9, Cpxm1, Cpxm2, Crabp1, Crabp2, Crct1, Creb5, Creg2, Crhbp, Crhr1, Crlf1, Crmp1, Crnde, Crtac1, Cryba2, Crygc, Csmd3, Ctdsp1, Ctla4, Ctnnd2, Cttnbp2, Ctxn2, Ctxnd1,
Cux2, Cwh43, Cxcl14, Cxxc4, Cybrd1, Cyp24a1, Cyp4f37, Cyp4f39, Cystm1, D030025P21Rik, D430041D05Rik, Dach2, Dbndd1, Dbx1, Dbx2, Dchs1, Dclk1, Ddn, Ddx25, Ddx43, Dennd2a, Des, Dgki, Dgkk, Dio3,
Dio3os, Dipk1c, Diras2, Disc1, Dkk1, Dkkl1, Dlg2, Dlgap2, Dlgap3, Dlgap4, Dlk1, Dlk2, Dlx1, Dlx1as, Dlx2, Dlx3, Dlx4, Dlx4os, Dlx5, Dlx6, Dlx6os1, Dlx6os2, Dmbx1, Dmc1, Dmrt1,
Dmrt2, Dmrt3, Dmrta1, Dmrta2, Dmrtc2, Dnaaf6, Dnah11, Dnajc6, Dner, Dnm1, Doc2a, Doc2b, Dock10, Dock3, Dok6, Dpf1, Dpp10, Dpysl4, Dpysl5, Drd2, Drd4, Drgx, Dscam, Dscaml1, Dse,
Dsp, Dtx1, Duox1, Duox2, Duoxa1, Duoxa2, Dusp8, E030030I06Rik, E130114P18Rik, E2f7, E2f8, Ebf2, Ebf4, Ecel1, Edil3, Efemp1, Efna3, Efna5, Efnb3, Efs, Egfem1, Egflam, Egr2, Egr3, Egr4,
Elapor2, Elavl3, Elavl4, Elfn1, Elfn2, Elmo1, Eln, Elobl, Elovl4, Emb, Emilin2, Emilin3, En1, En2, Enox1, Entpd1, Entrep2, Eomes, Epb41l3, Epcam, Epha10, Ephb1, Ephx4, Epop, Esr2,
Esrp1, Esx1, Etv2, Etv4, Evx1, Evx1os, Evx2, Extl1, Eya4, F2r, Fam110d, Fam124a, Fam131b, Fam135b, Fam149a, Fam171a2, Fam171b, Fam181b, Fam237b, Fam246a, Fam43b, Fam78b, Fam89a, Faxc, Fbll1,
Fbln2, Fbln5, Fbn1, Fbn2, Fbxl2, Fbxl7, Fbxo41, Fcer2a, Fcgr1, Fcgr4, Fendrr, Ferd3l, Fev, Fezf1, Fezf2, Fgf10, Fgf15, Fgf16, Fgf2, Fgf20, Fgf4, Fgf5, Fgf8, Fhod1, Fibcd1,
Fkbp10, Fli1, Flnc, Flrt2, Flt1, Flt3, Fmn2, Fndc3c1, Fndc5, Fosl1, Foxa1, Foxa2, Foxa3, Foxb1, Foxb2, Foxc1, Foxc2, Foxd1, Foxd2, Foxd2os, Foxd3, Foxd4, Foxe1, Foxe3, Foxf1,
Foxf2, Foxg1, Foxi3, Foxl1, Foxl2, Foxl2os, Foxl3, Foxn4, Foxo6, Foxp2, Foxq1, Frem1, Frmd4b, Frmd5, Frrs1l, Fscn1, Fst, Fstl4, Fxyd7, Fyn, Fzd10, Fzd10os, Fzd2, Fzd3, G530011O06Rik,
Gabbr2, Gabrg2, Gabrg3, Gad1, Gad1os, Gad2, Gadl1, Galnt16, Galnt6, Galr2, Gap43, Garem2, Gata2, Gata3, Gata3os, Gata3un, Gata4, Gata5, Gata5os, Gata6, Gbp2b, Gbx1, Gbx2, Gcgr, Gdap1l1,
Gdf6, Gdf7, Gdnf, Gfi1, Gfra1, Gfra2, Gfra3, Gfra4, Gfy, Ggta1, Ghsr, Gipr, Gja1, Gja3, Gjb6, Gjc1, Gjd2, Gjd2os, Gldn, Gli1, Gli2, Gli3, Glp1r, Gm10421, Gm11110,
Gm11190, Gm11762, Gm13889, Gm14169, Gm14204, Gm15179, Gm15713, Gm15850, Gm16551, Gm16701, Gm16702, Gm1715, Gm18409, Gm19345, Gm20063, Gm20554, Gm266, Gm5089, Gm5468, Gm9767, Gm9899, Gm9962, Gnal, Gnao1, Gp5,
Gpc5, Gpr101, Gpr12, Gpr150, Gpr176, Gpr26, Gpr27, Gpr45, Gpr6, Gpr83, Gpr85, Gpr88, Gprc5b, Grb10, Greb1, Grem1, Grhl1, Grhl2, Grid1, Grik4, Grin1, Grin1os, Grin2c, Grip1, Grm2,
Grm6, Grm7, Grm8, Gsc, Gsc2, Gsx1, Gsx2, Gucy1a2, Gucy2e, Gypc, H1f5, H2-Ab1, H2-Q1, H2-T5, H2ac15, H2ac7, H2ac8, H2bc15, H2bc27, H2bc6, H2bc7, H2bc8, H3c11, H3c4, H4c4,
H4c6, Hand1, Hand2, Hapln1, Hapln3, Hapln4, Hapstr2, Has2, Hck, Hcn1, Hcn2, Hcn4, Hcrtr1, Hecw1, Hecw2, Hells, Hes3, Hes5, Hey1, Hey2, Hfm1, Hhex, Hjv, Hk2, Hlx,
Hmga2, Hmx1, Hmx2, Hmx3, Hoatz, Homer2, Hotair, Hoxa11, Hoxa11os, Hoxa13, Hoxb13, Hoxc11, Hoxc12, Hoxc13, Hoxd1, Hoxd11, Hoxd12, Hoxd13, Hpcal4, Hr, Hrk, Hs3st3b1, Hs3st4, Hs3st5, Hs6st3,
Hsd17b6, Htr1d, Htr6, Htr7, Ica1l, Ifnlr1, Igdcc3, Igdcc4, Igf2, Igf2bp1, Igf2bp3, Igf2os, Igfbp2, Igfbp6, Igsf21, Igsf3, Igsf9b, Ihh, Ikzf1, Ikzf3, Il11, Il12rb2, Il13, Il20ra, Ildr2,
Ina, Inava, Inhbb, Insm1, Insm2, Insrr, Insyn1, Insyn2b, Irak3, Irf5, Irs4, Irx1, Irx2, Irx3, Irx5, Irx6, Isl1, Isl2, Itga11, Itga9, Itpka, Izumo1, Jag2, Jakmip2, Jakmip3,
Jazf1, Jhy, Jph1, Jph3, Jph4, Kank3, Kank4, Kcna1, Kcna2, Kcna3, Kcna7, Kcnc1, Kcnc4, Kcnd2, Kcnd3, Kcnd3os, Kcng2, Kcng3, Kcnh2, Kcnh3, Kcnh7, Kcnh8, Kcnip4, Kcnj10, Kcnj3,
Kcnj4, Kcnj8, Kcnj9, Kcnk12, Kcnk2, Kcnk3, Kcnk4, Kcnma1, Kcnmb4, Kcnn2, Kcnq2, Kcnq3, Kcnq4, Kcnq5, Kcns1, Kcnv1, Kctd1, Kctd16, Kctd19, Kdr, Kif1a, Kif21b, Kif26a, Kif26b, Kif5c,
Kirrel2, Kirrel3, Kit, Klf14, Klf5, Klhl14, Klhl29, Mafa, Klrg2, Kremen2, Krt19, Krtap5-4, Lactbl1, Lad1, Lamc2, Lamp5, Lbx1, Lcn4, Lef1, Lemd1, Lgi2, Lgr5, Lgr6, LHFP, Lhfpl2,
Lhfpl3, Lhfpl4, Lhfpl5, Lhx1, Lhx1os, Lhx2, Lhx3, Lhx4, Lhx5, Lhx6, Lhx8, Lhx9, Lin28a, Lin28b, Lin7a, Lingo2, Lingo3, Lipg, Tbx1, Lmx1a, Lmx1b, LOC106740, Lox, Loxl1, Lpcat2,
Lrrc10b, Lrrc36, Lrrc3b, Lrrc4b, Lrrc7, Lrrc74a, Lrrn1, Lrrn2, Lrrn3, Lrrtm1, Lrrtm3, Lrrtm4, Lrtm2, Ltbp2, Ltbp4, Ltk, Lvrn, Ly6h, Lypd1, Lypd3, Lypd4, Lyst, Lyzl4, Mab21l2, Mafb,
Magel2, Maml2, Man1c1, Maneal, Map1a, Map1b, Map6, Map7d2, Mapk4, Mapk8ip2, Ebf3, Marchf10, Marchf11, Marchf4, Marcks, Marcksl1, Mark1, Mast1, Matn2, Matn4, Mboat2, Mc4r, Mcc, Mcidas, Mcoln2,
Mctp1, Mcub, Mdga1, Mdga2, Mecom, Med12l, Meg3, Megf10, Megf11, Megf6, Megf8, Mei1, Meioc, Meis1, Meis2, Meox1, Mgat5b, Mgl2, Miat, MIR1186B, Mir1247, Mir124a-1, Mir124a-1hg, Mir124a-2, Mir124a-3,
Mir129-2, Mir130b, Mir137, Mir1897, Mir199b, Mir1a-1hg, Mir26b, Mir301b, Mir3078, Mir3093, Mir34b, Mir34c, Mir449a, Mir449b, Mir449c, Mir483, Mir5126, Mir9-1, Mir9-2, Mir9-2hg, Mir9-3, Mixl1, Mki67, Mkrn3, Mmd2,
Mmp17, Mmp23, Mmp24, Mmp25, Mmp9, Mn1, Mnx1, Moxd1, Mpp3, Mpped2, Msi1, Msx1, Msx1os, Msx2, Msx3, Mtcl3, Mtus1, Mtus2, Myb, Mybl2, Myf5, Myf6, Myrf, Myrip, N28178,
Nags, Nalf1, Nat8l, Ncald, Ndnf, Nebl, Nefh, Nefl, Nefm, Nell1, Nell2, Neto1, Neurl1a, Neurod1, Neurod2, Neurog1, Neurog2, Nfatc1, Nfatc4, Nfe2l3, Nfia, Nhlh2, Nipal1, Nkain3, Nkain4,
Nkd1, Nkx1-2, Nkx2-1, Nkx2-2, Nkx2-2os, Nkx2-3, Nkx2-4, Nkx2-5, Nkx2-6, Nkx2-9, Nkx3-1, Nkx3-2, Nkx6-1, Nkx6-2, Nmnat2, Nmu, Nodal, Nog, Nol4, Notch3, Nova1, Nova2, Npas1, Npas3, Npas4,
Npbwr1, Npffr1, Nphs1, Nphs1os, Npr1, Nptx1, Nptx2, Nptxr, Npy, Nr2e1, Nr2f1, Nr2f1os, Nr4a2, Nr4a3, Nr5a2, Nrg2, Nrg3, Nrip3, Nrn1, Nrp2, Nrsn2, Nsg1, Nt5c1a, Nt5c2, Ntf3,
Ntn1, Ntng1, Ntng2, Ntrk1, Ntrk3, Nup62cl, Nwd2, Nxph1, Nxph3, Nxph4, Obscn, Ociad2, Ofcc1, Olfm1, Olfm2, Olig1, Olig2, Olig3, Omt2b, Onecut1, Onecut2, Onecut3, Oprd1, Oprl1, Or2o1,
Or2w6, Or3a1d, Or4f58, Or6k4, Or9s13, Osr1, Osr2, Otop1, Otp, Otx1, Otx2, Otx2os1, Ovol2, P2rx2, P3h4, P4ha3, Pacsin1, Pantr1, Panx2, Papolb, Pappa, Pard6g, Pax1, Pax1dt, Pax3,
Pax5, Pax6, Pax6os1, Pax7, Pax9, Pcdh10, Pcdh17, Pcdh18, Pcdh8, Pcdhac2, Pcdhb2, Pcdhb4, Pcdhb5, Pcdhga1, Pcdhgc3, Pcnx2, Pcp4l1, Pcsk1, Pcsk2, Pcsk2os1, Pde10a, Pde4a, Pde4dip, Pdgfc, Pdgfra,
Pdx1, Peg10, Pfdn4, Pgap2, Pgbd5, Phf19, Phlda2, Phox2a, Phox2b, Pianp, Pid1, Pigz, Pik3c2a, Pik3ip1, Pik3r5, Pitx1, Pitx2, Pitx3, Pkhd1l1, Pknox2, Plag1, Plcg2, Pld5, Plekho1, Plk5,
Plpp4, Plppr1, Pltp, Plut, Plxnc1, Pmaip1, Pnma2, Podxl, Rbp4, Pom121l2, Pomc, Popdc1, Popdc3, Pou2f2, Pou2f3, Pou3f1, Pou3f2, Pou3f3, Pou4f1, Ppfia2, Ppm1e, Ppm1n, Ppp1r1b, Ppp1r2-ps3, Ppp1r3g,
Ppp2r2c, Ppp4r4, Prdm1, Prdm12, Prdm13, Prdm14, Prdm16, Prdm6, Prdm8, Prkar1b, Prkcb, Prkcg, Prkch, Prkg1, Rax, Prlhr, Prmt8, Prob1, Prokr2, Prox1, Prph, Prr18, Prrt3, Prrx1, Prrx2,
Prss12, Prss16, Prss41, Prtg, Psd2, Psmg2, Ptch2, Ptchd4, Ptf1a, Ptger4, Ptgis, Pth2, Pthlh, Ptprb, Ptprn, Ptpro, Ptprs, Ptprt, Ptpru, Ptprz1, Pus3, Pvalb, Pygo1, Qrfprl, Rab11fip4,
Rab37, Rab3b, Rab3c, Rad21l, Raet1a, Ralyl, Rapgef4, Rapgefl1, Rasal1, Rasgrf1, Rasgrp1, Rasgrp2, Raver2, Rbfox3, Rbm20, Rbm24, Rbm46, Rbm46os, Rbmxl2, Rbpjl, Reep1, Reln, Rerg, Ret, Retnlb,
Rflna, Rfx4, Rfx6, Rgma, Rgs17, Rgs22, Rgs6, Rgs7bp, Rhbdl3, Rhox11, Ric3, Riiad1, Rimbp2, Rimklb, Rims1, Rims2, Rims4, Cck, Ripply2, Ripply3, Rln3, Rmst, Rnf180, Rnf220, Rnf227,
Rnf39, Robo1, Robo2, Rpp25, Rprm, Rptor, Rragd, Rspo1, Rspo4, Rtbdn, Rtn4rl2, Rubcnl, Runx1t1, Runx2, Rxrg, Ryr1, Ryr2, S1pr1, S1pr3, S1pr5, Sall2, Sall3, Sall4, Samd14, Satb1,
Satb2, Sbspon, Scara3, Scarf2, Schip1, Scn3b, Scn4b, Scn5a, Scn8a, Scpppq1, Scrt1, Scrt2, Sctr, Scube3, Sdk2, Sema3e, Sema4f, Sema5b, Sema6b, Sema7a, Septin3, Serpine2, Sertad4b, Sertm1, Sez6,
Sez6l, Sfmbt2, Sfrp1, Sfrp5, Sfta3, Sp5, Sgce, Sgcz, Sgk1, Sh3gl3, Sh3rf3, Shank1, Shank3, Shbg, Shc3, Shc4, Shisa3, Shisa6, Shisa9, Shisal2a, Shox2, Sidt1, Sim1, Sim2, Six1,
Six2, Six3, Six3os1, Six4, Six6, Skor1, Skor2, Slc10a4, Slc10a4-ps, Slc17a7, Slc18a2, Slc26a4, Slc29a4, Slc2a3, Slc30a2, Slc30a3, Slc32a1, Slc34a2, Slc35d3, Slc35g2, Slc38a1, Slc38a3, Slc44a3, Slc44a5, Slc45a1,
Slc5a7, Slc60a2-ps1, Slc6a17, Slc6a4, Slc6a5, Slc6a7, Slc7a10, Slc7a1, Slc7a3, Slc8a2, Slc8a3, Slc9a5, Slc9a9, Slit1, Slit3, Slitrk3, Slitrk5, Smim43, Smoc1, Smo, Smpd3, Snap25, Snap91, Sncaip, Sncb, Snhg11,
Snph, Sntb1, Sobp, Sorcs1, Sorcs2, Sowaha, Sox1, Sox10, Sox11, Sox14, Sox17, Sox1ot, Sox2, Sox21, Sox3, Sox30, Sox6, Sox7, Sox9, Sp8, Sp9, Spata18, Spats1, Speg, Sphk1,
Spock1, Spock2, Spon1, Sptb, Sptbn2, Srd5a2, Srrm4, Sst, Sstr5, St14, St8sia2, Stac, Stac2, Stambpl1, Steap4, Stim1, Stmn2, Stmn3, Stx1a, Sulf1, Sult4a1, Sv2c, Sycp1-ps1, Sympk, Syn2,
Sync, Syndig1, Syndig1l, Syngr3, Syt1, Syt10, Syt13, Syt15, Syt16, Syt2, Syt6, Syt7, Syt9, Tacstd2, Tafa1, Tafa2, Tagln3, Tal1, Tas2r103, Tbc1d1, Tbc1d30, Tbkbp1, Tbr1, Tbx15, Tbx18,
Tbx20, Tbx21, Tbx3, Tbx3os2, Tbx4, Tbx5, Tceal6, Tcerg1l, Tcf15, Tcf21, Tcfl5, Tdo2, Tdrd5, Tdrd6, Tenm4, Terc, Tesc, Tfap2a, Tfap2b, Tfap2c, Tfap2e, Thbs4, Thsd7a, Thsd7b, Tlcd4,
Tlx1, Tlx2, Tlx3, Tmc7, Tmeff1, Tmeff2, Tmem114, Tmem117, Tmem121, Tmem121b, Tmem132b, Tmem132c, Tmem132e, Tmem150c, Tmem151a, Tmem151b, Tmem163, Tmem178, Tmem200a, Tmem200c, TMEM28, Tmem45a, Tmem47, Tmem54, Tmem59l,
Tmem74b, Tmem91, Tmod1, Tmod2, Tnc, Tnfaip6, Tnfrsf19, Tnfsf11, Tnfsf9, Tnik, Tox, Tpbg, Tpm1, Trank1, Trerf1, Trhde, Tril, Trim36, Trim58, Trim67, Trim71, Trim9, Trnp1, Trp73, Tshz3,
Tspan2, Tspan2os, Tspoap1, Ttbk1, Ttc9, Ttc9b, Ttyh1, Tub, Tubb3, Tubb6, Tulp1, Tunar, Twist1, Tymp, Ubtd2, Uchl1, Ucn, Unc5d, Unc80, Uncx, Ush1g, Ust, Utf1, Utp20, Vangl1,
Vash1, Vash2, Vat1l, Vax1, Vax2, Vax2os, Vcan, Vgf, Vgll2, Vgll3, Vim, Vipr1, Vipr2, Vrtn, Vstm2a, Vstm2b, Vstm2l, Vsx1, Vsx2, Vwa2, Vwa5b2, Vwde, Wasf3, Wdr86, Wfdc18,
Wnk2, Wnt1, Wnt10a, Wnt10b, Wnt11, Wnt16, Wnt2b, Wnt3, Wnt3a, Wnt4, Wnt5b, Wnt6, Wnt7a, Wnt7b, Wnt9b, Wrap73, Wscd2, Wt1, Xkr5, Xkr7, Xkrx, Zar1, Zbtb8b, Zdbf2, Zdhhc22,
Zfhx4, Zfp286, Zfp365, Zfp385a, Zfp385b, Zfp423, Zfp521, Zfp536, Zfp580, Zfp804b, Zfp811, Zfp872, Zfpm2, Zfyve28, Zic1, Zic2, Zic4, Zic5, Zkscan16, Zmat4, Zswim5, Zyg11a

Gene set: H3K27me3 kidney mm9
